post-anaphase microtubule array
Nakaseomyces glabratus CBS 138, Gene Ontology annotations

A cytoskeletal part that consists of an array of microtubules and associated molecules that forms at the end of anaphase, and in which microtubules are nucleated from an equatorial microtubule organizing center.

Identifier: GO:1990295
Synonyms: PAA; post-anaphase array
Parent terms: is a cellular anatomical structure; part of microtubule cytoskeleton
Aspect: cellular component
Evidence codes: IEA electronic annotation

Genes annotated directly (1):
- CAGL0I07029g: located in, IEA
